# theophylline

Organism: Homo sapiens
Source: DrugCentral

Targets (9):
- ADORA1 (adenosine A1 receptor): antagonist; mechanism of action; pKi 9.22; gpcr
- ADORA2A (adenosine A2a receptor): antagonist; mechanism of action; pKi 9.22; gpcr
- ADORA2B (adenosine A2b receptor): antagonist; mechanism of action; pKi 5.57; gpcr
- ADORA3 (adenosine A3 receptor): antagonist; pKi 7.85; gpcr
- ALPL (alkaline phosphatase, biomineralization associated): pKi 4.09; enzyme
- PDE3A (phosphodiesterase 3A): inhibitor; mechanism of action; pKi 3.85; enzyme
- PDE4A (phosphodiesterase 4A): inhibitor; mechanism of action; pKi 4.11; enzyme
- PIK3CD (phosphatidylinositol-4,5-bisphosphate 3-kinase catalytic subunit delta): pIC50 4.12; kinase
- TMIGD3 (transmembrane and immunoglobulin domain containing 3): pKi 4.06; unclassified
